beta-mannosidosis
Homo sapiens, Alliance of Genome Resources disease annotations

A lysosomal storage disease that has material basis in deficiency of the beta-A-manosidase enzyme resulting in the disruption of N-linked glycoprotein oligosaccharide catabolism.

Identifier: DOID:3633
Synonyms: BETA-D-MANNOSIDOSIS; beta-mannosidase deficiencies; beta Mannosidase Deficiency; beta-Mannosidoses; Lysosomal beta A Mannosidosis; Lysosomal beta-Mannosidase Deficiencies
Parent terms: is a lysosomal storage disease; is a Mannosidase Deficiency Diseases
Evidence codes: IAGP association of genotype and phenotype; IEA electronic annotation

Associated genes (1):
- MANBA (mannosidase beta): implicated via orthology, IEA based on Manba (Mmu) | implicated, IAGP
